Organism: Mus musculus
Source: miEAA, miRWalk GO mature

microRNAs (4):
mmu-miR-17-5p, mmu-miR-7b-5p, mmu-miR-124-3p, mmu-miR-297a-5p

microRNA set: GO0032717 negative regulation of interleukin 8 production
